# mitochondrial translational elongation (GO:0070125)

Organism: Homo sapiens
Source: miEAA, GO Annotations indirect mature

microRNAs (95):
hsa-let-7b-5p hsa-miR-1-3p hsa-miR-101-3p hsa-miR-1237-5p hsa-miR-1260b hsa-miR-128-3p hsa-miR-1294 hsa-miR-1301-3p hsa-miR-148a-5p hsa-miR-149-3p hsa-miR-16-2-3p hsa-miR-16-5p hsa-miR-186-5p hsa-miR-1908-5p hsa-miR-195-3p hsa-miR-205-5p hsa-miR-216a-5p hsa-miR-25-3p hsa-miR-26b-5p hsa-miR-28-5p hsa-miR-30a-5p hsa-miR-30d-5p hsa-miR-3180 hsa-miR-3180-3p hsa-miR-3196
hsa-miR-324-5p hsa-miR-328-5p hsa-miR-331-3p hsa-miR-339-5p hsa-miR-3689d hsa-miR-371a-5p hsa-miR-371b-5p hsa-miR-372-5p hsa-miR-373-5p hsa-miR-375-3p hsa-miR-377-5p hsa-miR-3973 hsa-miR-4271 hsa-miR-4290 hsa-miR-4316 hsa-miR-4321 hsa-miR-4426 hsa-miR-4488 hsa-miR-452-3p hsa-miR-4537 hsa-miR-455-3p hsa-miR-4647 hsa-miR-4660 hsa-miR-4662b hsa-miR-4677-3p
hsa-miR-4697-5p hsa-miR-4706 hsa-miR-4716-3p hsa-miR-4725-3p hsa-miR-4728-5p hsa-miR-4749-5p hsa-miR-4762-5p hsa-miR-4781-5p hsa-miR-5047 hsa-miR-505-3p hsa-miR-520g-3p hsa-miR-520h hsa-miR-607 hsa-miR-6086 hsa-miR-6134 hsa-miR-615-3p hsa-miR-616-5p hsa-miR-625-5p hsa-miR-649 hsa-miR-6499-3p hsa-miR-6507-5p hsa-miR-6516-5p hsa-miR-663a hsa-miR-6777-5p hsa-miR-6780b-5p
hsa-miR-6785-5p hsa-miR-6787-5p hsa-miR-6794-5p hsa-miR-6816-5p hsa-miR-6825-5p hsa-miR-6851-5p hsa-miR-6868-3p hsa-miR-6872-3p hsa-miR-6880-5p hsa-miR-6883-5p hsa-miR-6885-5p hsa-miR-6889-5p hsa-miR-6892-3p hsa-miR-7156-3p hsa-miR-760 hsa-miR-7847-3p hsa-miR-7854-3p hsa-miR-8485 hsa-miR-877-3p hsa-miR-92a-3p
